Organism: Danio rerio
Source: ZFIN single-gene phenotypes, by affected structure or process
Aspect: biological process

Genes whose perturbation gives this phenotype (2):
- g6fl (g6f-like): (disrupted) WT + MO1-g6fl ZDB-PUB-130110-16
- gp1ba (glycoprotein Ib platelet subunit alpha): (disrupted) gp1ba<sa9915/sa9915> ZDB-PUB-220709-9; (disrupted) gp1ba<sa9915/+> ZDB-PUB-220709-9

Further genes annotated to more specific terms (11):
- bambia (BMP and activin membrane bound inhibitor a)
- dcbld2 (discoidin, CUB and LCCL domain containing 2)
- esama (endothelial cell adhesion molecule a)
- f7
- f8
- hpn (hepsin)
- itga2b (integrin subunit alpha 2b)
- lrrc32 (leucine rich repeat containing 32)
- nfe2 (nuclear factor, erythroid 2)
- prkcaa (protein kinase C, alpha, a)
- prkcbb (protein kinase C, beta b)

Phenotype: blood coagulation
The sequential process in which the multiple coagulation factors of the blood interact, ultimately resulting in the formation of an insoluble fibrin clot; it may be divided into three stages: stage 1, the formation of intrinsic and extrinsic prothrombin converting principle; stage 2, the formation of thrombin; stage 3, the formation of stable fibrin polymers.
Identifier: GO:0007596
Synonyms: blood clotting
Parent terms: is a hemostasis; is a coagulation; part of wound healing
Child terms with annotated genes: platelet activation (6); thrombocyte activation (2); blood coagulation, fibrin clot formation (4)
